gibberellin metabolic process
Arabidopsis thaliana, Gene Ontology annotations

The chemical reactions and pathways involving gibberellin. Gibberellins are a class of highly modified terpenes that function as plant growth regulators.

Identifier: GO:0009685
Synonyms: gibberellin metabolism
Parent terms: is a diterpenoid metabolic process; is a carboxylic acid metabolic process
Child terms with annotated genes: gibberellin biosynthetic process (27); gibberellin catabolic process (11)
Aspect: biological process
Evidence codes: IBA biological aspect of ancestor; IDA direct assay; IEA electronic annotation; IMP mutant phenotype

Genes annotated directly (4):
- AT2G36690 (2-oxoglutarate (2OG) and Fe(II)-dependent oxygenase superfamily protein): acts upstream of or within, IDA PMID:29205921; IMP PMID:29205921
- GA2OX6 (gibberellin 2-oxidase 6): involved in, IEA
- GA2OX8 (gibberellin 2-oxidase 8): acts upstream of or within, IDA PMID:12509528 | involved in, IBA; IEA
- GA2OX7 (gibberellin 2-oxidase 7): acts upstream of or within, IDA PMID:12509528 | involved in, IBA; IEA

Further genes annotated to more specific terms (28):
GA3, ATGA2OX1, AGL15, GA3OX1, KAO2, AT1G36060, GA20OX4, AT1G22190, GA3OX2, GA20OX1, CYP88A3, GA20OX3, GA2OX4, GA2, GA20OX5, Tudor2, AT5G51310, GA3OX3, PIL5, CTR1, MYB62, GA2OX2, GA3OX4, GA1, ATGA2OX3,
GA20OX2, AT5G58660, bHLH093
